Organism: Macaca mulatta
Source: Gene Ontology annotations
Aspect: cellular component
Evidence codes: IBA biological aspect of ancestor; IEA electronic annotation; ISS sequence or structural similarity

Genes annotated directly (11):
- CXADR (CXADR Ig-like cell adhesion molecule): located in, IEA; ISS | is active in, IBA
- SLC46A1 (solute carrier family 46 member 1): located in, IEA | is active in, IEA
- ABCC4 (ATP binding cassette subfamily C member 4): located in, IEA | is active in, IBA | part of, IEA
- SLC51A (solute carrier family 51 member A): is active in, IEA | located in, IEA
- ATP7B (ATPase copper transporting beta): colocalizes with, IEA
- SLC35G1 (solute carrier family 35 member G1): is active in, IEA
- RHCG (Rh family C glycoprotein): is active in, IBA | located in, IEA; ISS
- ABCC1 (ATP binding cassette subfamily C member 1): is active in, IBA | part of, IEA
- CDH17 (cadherin 17): located in, IEA; ISS (part of colon)
- C5AR1 (complement C5a receptor 1): located in, IEA; ISS | is active in, IBA
- ALPK2 (alpha kinase 2): located in, IEA | colocalizes with, IEA

Genes annotated directly: located in, IEA | is active in, IBA (14):
SLC4A11, SLC4A5, AQP4, SLC4A8, SLC3A2, SLC4A2, ABCC3, ABCC5, SLC4A4, SLC4A10, DLG1, SLC40A1, SLC29A2, SLC2A1

Genes annotated directly: located in, IEA (132):
AJAP1, SLC16A12, ATP1B1, SLC52A2, SLC26A5, SCTR, LIN7C, DIO1, OTOF, FXYD4, AQP8, LEPR, SLC39A5, PLPP3, SLC9A1, MSN, TEK, NOD2, MYO1A, SLC7A7, ATP2B1, SLC23A2, TRPC4, ANK2, NKD2,
ATP7A, SLC22A7, STX2, SLC39A14, CADM1, SLC52A1, CLDN19, S100G, SLC7A1, SLC13A3, CNNM4, ATP1B3, SLC6A9, ERBIN, SLC43A2, SLC14A1, GPER1, SLC29A1, SLC17A5, SLC38A1, ERBB2, ABCA8, LDLR, SLC6A6, IQGAP1,
TGFA, DSP, PALM, MARVELD2, KCNJ16, SLC26A7, CLCNKB, FLOT1, CALHM3, LPO, SLC31A1, SLC5A3, PKD1, BSG, CLCN2, ANXA1, NEDD9, ANK3, CALHM1, TFRC, ERBB3, STK39, SLC30A1, CLDN8, ADCY8,
CDH2, PKD2, KCNQ1, CNNM2, ATP1A1, TSHR, FOLR1, CDH16, MEGF11, SLC47A1, SLC43A3, ORAI1, UMOD, CLDN7, TLR9, IDE, CTNNB1, ERBB4, ITGA6, CHRM3, ANXA2, SLC26A11, CD81, ABCC10, B4GALT1,
SLC7A8, ATP2C2, SLC22A8, CLDN1, SLC22A3, SLC29A4, KCNJ4, SLC26A6, LOC703259, KCNJ10, EGFR, ITGA3, BEST1, HEPH, VANGL2, LIN7B, HSP90AB1, FXYD5, SLC41A1, SLC22A1, SLC6A12, SLC39A8, ATP6V1B1, RAB17, LRP1,
SLC22A2, AQP2, SLC16A6, SLC2A9, SLC26A1, SLC9B2, NOD1

Genes annotated directly: is active in, IBA (23):
- SLCO3A1 (solute carrier organic anion transporter family member 3A1)
- SLC16A5 (solute carrier family 16 member 5)
- SLCO1A2 (solute carrier organic anion transporter family member 1A2)
- SLCO1B3 (solute carrier organic anion transporter family member 1B3)
- LRRC7 (leucine rich repeat containing 7)
- PDZD11 (PDZ domain containing 11)
- AQP10 (aquaporin 10)
- C5AR2 (complement C5a receptor 2)
- CFTR (CF transmembrane conductance regulator)
- VSIG1 (V-set and immunoglobulin domain containing 1)
- LOC114675624
- SLCO2B1 (solute carrier organic anion transporter family member 2B1)
- SLCO4A1 (solute carrier organic anion transporter family member 4A1)
- CASK (calcium/calmodulin dependent serine protein kinase)
- SLCO2A1 (solute carrier organic anion transporter family member 2A1)
- SLC10A1 (solute carrier family 10 member 1)
- CD44 (CD44 molecule)
- MTTP (microsomal triglyceride transfer protein)
- SLCO5A1 (solute carrier organic anion transporter family member 5A1)
- SLCO6A1 (solute carrier organic anion transporter family member 6A1)
- AQP7 (aquaporin 7)
- SLCO4C1 (solute carrier organic anion transporter family member 4C1)
- CA12 (carbonic anhydrase 12)

Genes annotated directly: is active in, IBA | located in, IEA (23):
- ENPP1 (ectonucleotide pyrophosphatase/phosphodiesterase 1)
- SLC16A1 (solute carrier family 16 member 1)
- SLC4A9 (solute carrier family 4 member 9)
- SLC4A1 (solute carrier family 4 member 1)
- PDPN (podoplanin)
- SLC16A3 (solute carrier family 16 member 3)
- CA11 (carbonic anhydrase 11)
- AQP9 (aquaporin 9)
- SLC4A7 (solute carrier family 4 member 7)
- SLC19A1 (solute carrier family 19 member 1)
- SLC16A8 (solute carrier family 16 member 8)
- FRMPD2 (FERM and PDZ domain containing 2)
- ABCC6 (ATP binding cassette subfamily C member 6)
- SLC51B (SLC51 subunit beta)
- AQP3 (aquaporin 3)
- BSND (barttin CLCNK type accessory subunit beta)
- SLC16A7 (solute carrier family 16 member 7)
- HPGD (15-hydroxyprostaglandin dehydrogenase)
- A0A1D5QGH4
- SLCO1C1 (solute carrier organic anion transporter family member 1C1)
- LIN7A (lin-7 homolog A, crumbs cell polarity complex component)
- EPCAM (epithelial cell adhesion molecule)
- NUMB (NUMB endocytic adaptor protein)

Genes annotated directly: located in, IEA; ISS (4):
MLC1, DSTYK, SLC22A6, RHBG

GO term: basolateral plasma membrane
The region of the plasma membrane that includes the basal end and sides of the cell. Often used in reference to animal polarized epithelial membranes, where the basal membrane is the part attached to the extracellular matrix, or in plant cells, where the basal membrane is defined with respect to the zygotic axis.
Identifier: GO:0016323
Parent terms: is a plasma membrane region; part of basal plasma membrane
